GO Biological Process Annotations 2015
Organism: Homo sapiens
Source: Harmonizome

calcium activated phosphatidylcholine scrambling: ANO3, ANO4, ANO6, ANO7, ANO9
  The movement of a population of phosphatidylcholine molecules from one leaflet of the plasma membrane bilayer to the opposite leaflet as a result of a calcium stimulus. (Gene Ontology, GO_0061590)
udp-d-xylose biosynthetic process: UXS1
  The chemical reactions and pathways resulting in the formation of UDP-D-xylose, uridinediphosphoxylose, a substance composed of xylose in glycosidic linkage with uridine diphosphate. (Gene Ontology, GO_0033320)
protein insertion into er membrane: GET3, BAG6, GET4, UBL4A, GET1
  The process that results in incorporation of a protein into an endoplasmic reticulum (ER) membrane. It depends on specific topogenic sequences of amino acids that ensure that a protein acquires the proper orientation during its insertion into the ER membrane. (Gene Ontology, GO_0045048)
alkanesulfonate metabolic process: EGFR
  The chemical reactions and pathways involving alkanesulfonates, the anion of alkanesulfonic acids, sulfonic acid derivatives containing an aliphatic hydrocarbon group. (Gene Ontology, GO_0019694)
mitochondrial iron ion transport: SLC25A37
  The directed movement of iron ions into, out of or within a mitochondrion. (Gene Ontology, GO_0048250)
negative regulation of ceramide biosynthetic process: PRKAA1
  Any process that stops, prevents or reduces the frequency, rate or extent of a ceramide biosynthetic process. (Gene Ontology, GO_1900060)
response to isolation stress: SOD2
  Any process that results in a change in state or activity of a cell or an organism (in terms of movement, secretion, enzyme production, gene expression, etc.) as a result of a lack of contact with other members of the same species. (Gene Ontology, GO_0035900)
negative regulation of neuron projection regeneration: EPHA4, KLK8, SPP1, TNR
  Any process that stops, prevents, or reduces the frequency, rate or extent of neuron projection regeneration, the regrowth of neuronal processes such as axons or dendrites following their loss or damage. (Gene Ontology, GO_0070571)
paraxial mesoderm formation: FOXC1, HTT, LEF1
  The process that gives rise to the paraxial mesoderm. This process pertains to the initial formation of the structure from unspecified parts. (Gene Ontology, GO_0048341)
mhc class ii biosynthetic process: SLC11A1
  The chemical reactions and pathways resulting in the formation of major histocompatibility protein class II. (Gene Ontology, GO_0045342)
protein localization to early endosome: NRP1
  A process in which a protein is transported to, or maintained in, a location within an early endosome. (Gene Ontology, GO_1902946)
prenylcysteine metabolic process: PCYOX1, PCYOX1L
  The chemical reactions and pathways involving prenylcysteine, 3-methyl-2-buten-1-yl-cysteine, a derivative of the amino acid cysteine formed by the covalent addition of a prenyl residue. (Gene Ontology, GO_0030329)
atrial septum primum morphogenesis: ACVR1, GATA4, SOX4, NSD2
  The process in which anatomical structure of an atrial septum primum is generated and organized. (Gene Ontology, GO_0003289)
negative regulation of penile erection: ADA
  Any process that increases the rate, frequency or extent of penile erection. Penile erection is the hardening, enlarging and rising of the penis which often occurs in the sexually aroused male and enables sexual intercourse. Achieved by increased inflow of blood into the vessels of erectile tissue, and decreased outflow. (Gene Ontology, GO_0060407)
regulation of nitric oxide metabolic process: SELENOS
  Any process that modulates the frequency, rate or extent of the chemical reactions and pathways involving nitric oxide, nitrogen monoxide (NO), a colorless gas only slightly soluble in water. (Gene Ontology, GO_0080164)
ciliary neurotrophic factor-mediated signaling pathway: CNTF, CNTFR, IL6R, IL6ST, LIFR
  A series of molecular signals initiated by the binding of a ciliary neurotrophic factor (CNTF) to a receptor on the surface of a cell, and ending with regulation of a downstream cellular process, e.g. transcription. (Gene Ontology, GO_0070120)
mitotic spindle organization in nucleus: PTPA
  A process resulting in the assembly, arrangement of constituent parts, or disassembly of the microtubule spindle in the nucleus. The process occurs during a mitotic cell cycle and takes place at the cellular level. (Gene Ontology, GO_0030472)
fetal process involved in parturition: TK1
  A reproductive process occurring in the embryo that results in birth. (Gene Ontology, GO_0060138)
negative regulation of monocyte extravasation: PLCB1
  Any process that stops, prevents or reduces the frequency, rate or extent of monocyte extravasation. (Gene Ontology, GO_2000438)
isoquinoline alkaloid metabolic process: CYP2D6, DDC, TH
  The chemical reactions and pathways involving isoquinoline alkaloids, alkaloid compounds that contain bicyclic N-containing aromatic rings and are derived from a 3,4-dihydroxytyramine (dopamine) precursor that undergoes a Schiff base addition with aldehydes of different origin. (Gene Ontology, GO_0033076)
detoxification of copper ion: ATP7A, MT1X, PARK7
  Any process that reduces or removes the toxicity of copper ion. These include transport of copper away from sensitive areas and to compartments or complexes whose purpose is sequestration of copper ion. (Gene Ontology, GO_0010273)
regulation of dopamine biosynthetic process: PARK7
  Any process that modulates the frequency, rate or extent of dopamine biosynthetic process. (Gene Ontology, GO_1903179)
protein kinase c deactivation: EDN1
  Any process resulting in the inhibition or termination of the activity of protein kinase C. (Gene Ontology, GO_0042313)
fatty alcohol metabolic process: ALDH3A2, PECR
  The chemical reactions and pathways involving fatty alcohol. (Gene Ontology, GO_1903173)
establishment of protein localization to chromosome: SGF29, MACROH2A1, MACROH2A2, H1-5, LRWD1, RUVBL2
  The directed movement of a protein to a specific location on a chromosome. (Gene Ontology, GO_0070199)
oxidative single-stranded rna demethylation: ALKBH5, FTO
  Removal of the methyl group from one or more nucleotides within a single-stranded RNA molecule involving the oxidation (i.e. electron loss) of one or more atoms. (Gene Ontology, GO_0035553)
positive regulation of sclerotome development: SHH
  Any process that increases the rate, frequency, or extent of the progression of the sclerotome over time, from its initial formation to the mature structure. The sclerotome is the portion of the somite that will give rise to a vertebra. (Gene Ontology, GO_0061189)
negative regulation of macrophage chemotaxis: C5, MMP28
  Any process that decreases the rate, frequency or extent of macrophage chemotaxis. Macrophage chemotaxis is the movement of a macrophage in response to an external stimulus. (Gene Ontology, GO_0010760)
response to carbon monoxide: EGR1, IL10, KCNMA1, SOD1
  Any process that results in a change in state or activity of a cell or an organism (in terms of movement, secretion, enzyme production, gene expression, etc.) as a result of a carbon monoxide (CO) stimulus. (Gene Ontology, GO_0034465)
terminal button organization: NLGN1, NLGN2, SNAPIN
  A process that is carried out at the cellular level which results in the assembly, arrangement of constituent parts, or disassembly of a terminal button. A terminal button is the terminal inflated portion of the axon, containing the specialized apparatus necessary to release neurotransmitters. (Gene Ontology, GO_0072553)
